microRNA: gga-miR-12283-3p
Species: Gallus gallus
Database: miRDB v6.0
Method: targets predicted by MirTarget, scored from 50 to 100; a score above 80 is most likely real

Predicted targets, score 80 to 90 (99):
- SERPINA1 (serpin family A member 1)
- COL19A1 (collagen type XIX alpha 1 chain)
- STAT1 (signal transducer and activator of transcription 1)
- HHATL (hedgehog acyltransferase-like)
- LIN7A (lin-7 homolog A, crumbs cell polarity complex component)
- CDKN1B (cyclin dependent kinase inhibitor 1B)
- LIMK1 (LIM domain kinase 1)
- SLC12A4 (solute carrier family 12 member 4)
- YIPF6 (Yip1 domain family member 6)
- LRRN3 (leucine rich repeat neuronal 3)
- ABCC2 (ATP binding cassette subfamily C member 2)
- KIF2C (kinesin family member 2C)
- FAM83A (family with sequence similarity 83 member A)
- TRIM59 (tripartite motif containing 59)
- CTDSPL2 (CTD small phosphatase like 2)
- GUCY1A2 (guanylate cyclase 1 soluble subunit alpha 2)
- GABARAPL1 (GABA type A receptor associated protein like 1)
- RBMS3 (RNA binding motif single stranded interacting protein 3)
- SLC9A2 (solute carrier family 9 member A2)
- CHCHD3 (coiled-coil-helix-coiled-coil-helix domain containing 3)
- SMS (spermine synthase)
- FAM155A (family with sequence similarity 155 member A)
- TFDP2 (transcription factor Dp-2)
- FAXC (failed axon connections homolog)
- CMIP (c-Maf inducing protein)
- MKNK1 (MAPK interacting serine/threonine kinase 1)
- ANKFY1 (ankyrin repeat and FYVE domain containing 1)
- INHBA (inhibin beta A subunit)
- RFX4 (regulatory factor X4)
- KLHL24 (kelch like family member 24)
- TRABD2B (TraB domain containing 2B)
- PIP4K2B (phosphatidylinositol-5-phosphate 4-kinase type 2 beta)
- ANO3 (anoctamin 3)
- THY1 (Thy-1 cell surface antigen)
- NHSL1 (NHS like 1)
- SLF1 (SMC5-SMC6 complex localization factor 1)
- GNB1L (G protein subunit beta 1 like)
- NUCB2 (nucleobindin 2)
- IMPG2 (interphotoreceptor matrix proteoglycan 2)
- SLC4A10 (solute carrier family 4 member 10)
- ZNF302 (zinc finger protein 302)
- PDCL (phosducin like)
- MGAT4A (alpha-1,3-mannosyl-glycoprotein 4-beta-N-acetylglucosaminyltransferase A)
- CERK (ceramide kinase)
- ITGA4 (integrin subunit alpha 4)
- NR5A2 (nuclear receptor subfamily 5 group A member 2)
- PARP16 (poly(ADP-ribose) polymerase family member 16)
- SYT7 (synaptotagmin VII)
- ADGRF5 (adhesion G protein-coupled receptor F5)
- LOC420294 (cylindromatosis-like)
- FNDC9 (fibronectin type III domain containing 9)
- COPS2 (COP9 signalosome subunit 2)
- SDC2 (syndecan 2)
- NRXN1 (neurexin 1)
- RBM10 (RNA binding motif protein 10)
- GABPB1 (GA binding protein transcription factor beta subunit 1)
- TMPRSS3 (transmembrane serine protease 3)
- GRM5 (glutamate receptor, metabotropic 5)
- DLG2 (discs large MAGUK scaffold protein 2)
- WNT11 (Wnt family member 11)
- LSM12 (LSM12 homolog)
- BEND6 (BEN domain containing 6)
- STRN (striatin)
- APAF1 (apoptotic peptidase activating factor 1)
- G2E3 (G2/M-phase specific E3 ubiquitin protein ligase)
- INO80D (INO80 complex subunit D)
- EGFR (epidermal growth factor receptor)
- ZBTB38 (zinc finger and BTB domain containing 38)
- PRDM1 (PR/SET domain 1)
- MEX3A (mex-3 RNA binding family member A)
- ATG10 (autophagy related 10)
- MYZAP (myocardial zonula adherens protein)
- TSSC1 (tumor suppressing subtransferable candidate 1)
- TRIP11 (thyroid hormone receptor interactor 11)
- SCN5A (sodium voltage-gated channel alpha subunit 5)
- GPC4 (glypican 4)
- SSPN (sarcospan)
- CDK6 (cyclin dependent kinase 6)
- PLIN1 (perilipin 1)
- PMPCA (peptidase, mitochondrial processing alpha subunit)
- IFNAR1 (interferon alpha and beta receptor subunit 1)
- OSTM1 (osteopetrosis associated transmembrane protein 1)
- BHLHE40 (basic helix-loop-helix family member e40)
- PIGK (phosphatidylinositol glycan anchor biosynthesis class K)
- ID2 (inhibitor of DNA binding 2, HLH protein)
- NEIL3 (nei like DNA glycosylase 3)
- KRAS (KRAS proto-oncogene, GTPase)
- KDELC2 (KDEL motif containing 2)
- UNC5C (unc-5 netrin receptor C)
- KLF3 (Kruppel-like factor 3 (basic))
- DDB2 (damage specific DNA binding protein 2)
- RRM2B (ribonucleotide reductase regulatory TP53 inducible subunit M2B)
- TMCO3 (transmembrane and coiled-coil domains 3)
- TAF12 (TATA-box binding protein associated factor 12)
- DNAJB12 (DnaJ heat shock protein family (Hsp40) member B12)
- SLC38A11 (solute carrier family 38 member 11)
- SPTLC2 (serine palmitoyltransferase long chain base subunit 2)
- PRC1 (protein regulator of cytokinesis 1)
- PLPP3 (phospholipid phosphatase 3)

Predicted targets, score 90 to 100 (34):
- C6orf89 (C6orf89 homolog)
- CREBBP (CREB binding protein)
- CD47 (CD47 molecule)
- TPD52L2 (tumor protein D52 like 2)
- HRH4 (histamine receptor H3)
- DOCK5 (dedicator of cytokinesis 5)
- NXPE3 (neurexophilin and PC-esterase domain family member 3)
- ASB15 (ankyrin repeat and SOCS box containing 15)
- MBOAT1 (membrane bound O-acyltransferase domain containing 1)
- RGL1 (ral guanine nucleotide dissociation stimulator like 1)
- LOC428499 (carboxymethylenebutenolidase homolog)
- CALM1 (calmodulin 1)
- BTD (biotinidase)
- TRHDE (thyrotropin releasing hormone degrading enzyme)
- KLHL21 (kelch like family member 21)
- KLF12 (Kruppel-like factor 12)
- CHAF1A (chromatin assembly factor 1 subunit A)
- ITPR2 (inositol 1,4,5-trisphosphate receptor type 2)
- HTR4 (5-hydroxytryptamine receptor 4)
- LOC416086 (monocarboxylate transporter 2-like)
- PIK3CG (phosphatidylinositol-4,5-bisphosphate 3-kinase catalytic subunit gamma)
- CSNK1G1 (casein kinase 1 gamma 1)
- DDX6 (DEAD-box helicase 6)
- DSEL (dermatan sulfate epimerase like)
- TAOK1 (TAO kinase 1)
- NAB1 (NGFI-A binding protein 1)
- ARHGEF9 (Cdc42 guanine nucleotide exchange factor 9)
- CCDC28A (coiled-coil domain containing 28A)
- PDC (phosducin)
- NPR3 (natriuretic peptide receptor 3)
- POU2F1 (POU class 2 homeobox 1)
- ZBTB18 (zinc finger and BTB domain containing 18)
- RUFY2 (RUN and FYVE domain containing 2)
- SLC22A16 (solute carrier family 22 member 16)

Transcript models since retired from RefSeq, score 80 or more (91):
XM_015291291 XM_015296714 XM_015293261 XM_015292451 XM_015295038 XM_004941619 XM_015283154 XM_416715 XM_015284571 XM_015278857 XM_015283156 XM_015289832 XM_015295825 XM_015278876 XM_015280716 XM_015284195 XM_015276975 XM_015279794 XM_015295040 XM_015288023 XM_015292115 XM_004947256 XM_015300003 XM_015280572 XM_015279789
XM_015300017 XM_015277715 XM_001234658 XM_015278917 XM_004940450 XM_015295822 XM_015275461 XM_015292524 XM_015285167 XM_015283153 XM_015295043 XM_015299996 XM_015285166 XM_015292523 XM_015297550 XM_015281320 XM_015298046 XM_015290817 XM_414421 XM_015291678 XM_015298045 XM_015295800 XM_015275863 XM_015295039 XM_004941621
XM_015286104 XM_015295814 XM_004936770 XM_015300022 XM_015276973 XM_015291676 XM_015283352 XM_015281081 XM_015297552 XM_015286363 XM_015288022 XM_015278850 XM_422601 XM_015277708 XM_015286423 XM_003641916 XM_015299519 XM_015284806 XM_004934531 XM_419717 XM_015278856 XM_015279796 XM_015282958 XM_004944170 XM_015299377
XM_015275714 XM_015298048 XM_004940785 XM_015286694 XM_015295808 XM_015299993 XM_015295971 XM_015282432 XM_015292238 XM_015292114 XM_004940304 XM_015277707 XM_015275753 XM_015297239 XM_015298047 XM_015289359
